# mRpS14

Organism: Drosophila melanogaster
Source: FlyEnrichr library GO Biological Process 2018
Set type: genes annotated to a Gene Ontology biological process

Genes (22):
- Arp5 (Actin-related protein 5)
- Arp8 (Actin-related protein 8)
- ATbp ((A+T)-stretch binding protein)
- Caf1-55 (Chromatin assembly factor 1, p55 subunit)
- CG10474 (uncharacterized protein)
- CG13623 (uncharacterized protein)
- CG31156 (uncharacterized protein)
- eIF4G1 (eukaryotic translation initiation factor 4G1)
- HBS1 (HBS1)
- hkb (huckebein)
- mRpL22 (mitochondrial ribosomal protein L22)
- mRpL23 (mitochondrial ribosomal protein L23)
- mRpL24 (mitochondrial ribosomal protein L24)
- mRpL30 (mitochondrial ribosomal protein L30)
- mRpL32 (mitochondrial ribosomal protein L32)
- pygo (pygopus)
- RpL34a (Ribosomal protein L34a)
- sqd (squid)
- su(Hw) (suppressor of Hairy wing)
- Swt1 (Swt1 RNA endoribonuclease)
- tko (technical knockout)
- tsu (tsunagi)
